# Self-reported asthma 20002 1111

Organism: Homo sapiens
Source: Enrichr library UK Biobank GWAS v1
Set type: genes mapped to variants associated with a trait
Resource: https://www.ukbiobank.ac.uk/tag/gwas/

Genes (120):
ADAM19, CD247, BACH2, EMSY, RORA, AHI1, OTULINL, TRIM26, ELAVL2, PRRT1, LCE1C, TGFBR1, ZDHHC12, RAB5B, STAT6, KLF12, TBL1XR1, TSLP, NDFIP1, HLA-DQB1, RERE, PTPRC, GLIS3, BTN3A2, PRKCQ,
SHARPIN, SEMA3F, CDC42SE2, HLA-B, GABBR1, MAP4K4, RIC1, FOXA3, H2BC11, GSDMB, MUC2, PLXNC1, UBAC2, IL2RA, SNX27, ADORA1, PTPRK, PHB1, TMEM232, OR14J1, IL6, LCE1D, IL7R, RAD51B, SMARCE1,
IP6K3, RUNX1, CARINH, H2BC17, RING1, ADAMTSL3, SERPINB7, PRR5L, LPP, HHEX, ZBTB10, TRIM31, PEX14, SLC7A10, D2HGDH, SOX4, ITGB8, IL33, SH3GL2, OVOL1, PHF5A, TNFRSF8, STAT5B, HRNR, HINT1,
ZNF652, IRF4, IL21, GNA15, BLTP1, TUBB, STAT5A, SPPL3, JAZF1, IL13, SIK2, TLR1, CXCR5, GJA1, TSPAN8, ID2, RUVBL1, PTCD2, ZFP36L1, TCP11, SPATA32, HLA-DQA1, SUOX, TNXB, ACSL6,
TNFSF4, RBM15B, SMAD3, FLOT1, MAP2K4, FOXP3, SRGAP2, RPRD2, FBXL20, GATA3, ADAD1, IL4R, IL33R, MYRF, ERBB3, FAM3A, GLB1, EEFSEC, SCAND3, NRROS
